Relations of Homo sapiens NDUFS3 in MSigDB transcription factor motif sets, through Pathway Commons

NDUFS3 has its expression controlled by GABPA; GABPB2; HNF1A; LEF1; SP1.